BLOC-3 complex
Macaca mulatta, Gene Ontology annotations

A protein complex required for the biogenesis of specialized organelles of the endosomal-lysosomal system, such as melanosomes and platelet dense granules. The human complex contains the Hps1 and Hps4 proteins.

Identifier: GO:0031085
Parent terms: is a BLOC complex
Aspect: cellular component
Evidence codes: IBA biological aspect of ancestor; IEA electronic annotation

Genes annotated directly (2):
- HPS1 (HPS1 biogenesis of lysosomal organelles complex 3 subunit 1): part of, IBA; IEA
- HPS4 (HPS4 biogenesis of lysosomal organelles complex 3 subunit 2): part of, IBA; IEA
